Gene list: PMC7333666 F1
Species: Homo sapiens
Database: Enrichr library PFOCR Pathways 2023
Study: PMC7333666
Set type: genes read from a pathway figure of a published paper
Resource: https://pfocr.wikipathways.org/

Genes (20):
ERBB4, TAFAZZIN, NRP1, MST1, FGF1, SAV1, TEAD1, RUNX1, TBX5, RUNX2, TEAD3, LATS2, TEAD4, CCN2, NF2, CCN1, AMOT, LATS1, PAX3, TEAD2
